GO term: toxin metabolic process
Species: Bos taurus
Database: Gene Ontology annotations
Description: The chemical reactions and pathways involving a toxin, a poisonous compound (typically a protein) that is produced by cells or organisms and that can cause disease when introduced into the body or tissues of an organism.
Identifier: GO:0009404
Synonyms: toxin metabolism
Parent terms: is a secondary metabolic process
Child terms with annotated genes: toxin biosynthetic process (1); mycotoxin metabolic process (1)
Aspect: biological process
Evidence codes: IBA biological aspect of ancestor; IEA electronic annotation; ISS sequence or structural similarity

Genes annotated directly (5):
- FMO2 (flavin containing dimethylaniline monoxygenase 2): involved in, IEA
- CYP1A1 (cytochrome P450 family 1 subfamily A member 1): involved in, IBA
- CYP1B1 (cytochrome P450 family 1 subfamily B member 1): involved in, IBA
- ARL1 (ADP ribosylation factor like GTPase 1): involved in, ISS
- CYP1A2 (cytochrome P450 family 1 subfamily A member 2): involved in, IBA

Further genes annotated to more specific terms (1):
CYP2W1
